# latrotoxin receptor activity

Organism: Homo sapiens
Source: Gene Ontology annotations
Aspect: molecular function
Evidence codes: IBA biological aspect of ancestor; ISS sequence or structural similarity; NAS non-traceable author statement

Combining with alpha-latrotoxin, a potent presynaptic neurotoxin, and transmitting the signal from one side of the membrane to the other to initiate a change in cell activity.

Genes annotated directly (2):
- ADGRL1 (adhesion G protein-coupled receptor L1): enables, ISS; IBA
- ADGRL2 (adhesion G protein-coupled receptor L2): enables, NAS PMID:10030676

Identifier: GO:0016524
Parent terms: is a transmembrane signaling receptor activity
